Organism: Bos taurus
Source: Gene Ontology annotations
Aspect: molecular function
Evidence codes: IBA biological aspect of ancestor; IEA electronic annotation; ISS sequence or structural similarity

Genes annotated directly (4):
- PTGES3 (prostaglandin E synthase 3): enables, IEA
- TEP1: contributes to, IBA; IEA
- TERF2 (telomeric repeat binding factor 2): contributes to, IBA
- TERT: enables, IEA; ISS; IBA

Complexes and other annotated entities (1):
- lncRNA (ENSBTAG00000068924.1): enables, IEA

GO term: telomerase activity
Catalysis of the reaction: a 2'-deoxyribonucleoside 5'-triphosphate + DNA(n) = diphosphate + DNA(n+1) using an internal RNA template that encodes the telomeric repeat sequence.
Identifier: GO:0003720
Synonyms: telomerase RNA reverse transcriptase activity; telomerase, catalyst
Parent terms: is a RNA-directed DNA polymerase activity
